cellular respiration (GO:0045333)
Saccharomyces cerevisiae, YeastEnrichr library GO Biological Process 2018

Set type: genes annotated to a Gene Ontology biological process

Genes (61):
AAC1 AAC3 AAG1 ADE16 AI3 AI4 AI5_ALPHA ALG6 ALG7 CBP1 CIR2 COB COQ10 COQ5 COR1 COX1 COX10 COX11 COX13 COX17 COX2 COX20 COX3 COX4 DLD2
DLD3 DMO1 ETR1 GDS1 IPP1 ISF1 JAC1 MAM33 MAS1 MBR1 MDH1 MIX14 MIX17 NCA2 OAR1 PAH1 PET20 PET9 PPA2 PUF3 QCR10 QCR2 QCR6 QCR7 QCR8
QCR9 RIB3 RIP1 RMD9 RSF1 SDH1 SDH2 SDH3 SDH4 SDH9 SLS1
